Gene set: dna damage response, signal transduction by p53 class mediator resulting in cell cycle arrest
Species: Homo sapiens
Database: Harmonizome dataset GO Biological Process Annotations
Description: A cascade of processes induced by the cell cycle regulator phosphoprotein p53, or an equivalent protein, in response to the detection of DNA damage and resulting in the stopping or reduction in rate of the cell cycle. (Gene Ontology, GO_0006977)
Link: http://amigo.geneontology.org/amigo/term/GO:0006977
Set type: biological process
Association: gene-biological process associations from curated gene annotations
Measurement: association by literature curation

Genes (64):
PSME3, PSMD8, PSMB10, SOX4, MDM2, PSMD4, CDKN1B, PSMD10, PML, PSME1, PSMD13, PSMC2, UBC, PSMB4, CRADD, GML, PSMF1, PSMA8, PSMD6, PSMD7, PSMC6, PSMA5, PSMD1, PSMD2, ATM,
PIDD1, PSMC1, CDK2, PSMB2, PSMD9, PSMC3, PSMD3, PSMC4, GTSE1, PSMA1, UBA52, COP1, PSME2, PSMA6, PSMB8, PSMB11, PSMA4, PSMC5, PSMD5, MUC1, PSME4, PSMD12, UBB, TP53, PSMB3,
PSMA3, PSMB9, PSMD14, CASP2, CDKN1A, RPS27A, PSMB6, PSMA2, PSMA7, PSMB7, PSMB5, TRIAP1, PSMD11, PSMB1
